Organism: Homo sapiens
Source: Enrichr library Azimuth 2023
Set type: marker genes of a cell type
Resource: https://azimuth.hubmapconsortium.org/

Genes (9):
- ARHGAP24 (Rho GTPase activating protein 24)
- BANK1 (B cell scaffold protein with ankyrin repeats 1)
- IGHM (immunoglobulin heavy constant mu)
- INPP5D (inositol polyphosphate-5-phosphatase D)
- MARCHF1 (membrane associated ring-CH-type finger 1)
- MS4A1 (membrane spanning 4-domains A1)
- PAX5 (paired box 5)
- RALGPS2 (Ral GEF with PH domain and SH3 binding motif 2)
- ZCCHC7 (zinc finger CCHC-type containing 7)

Set: Kidney-L3-B
